Itgb8
Mus musculus, miEAA, miRTarBase mature

microRNAs (3):
- mmu-miR-15a-5p
- mmu-miR-17-5p
- mmu-miR-758-3p
